Cell type: Transitional Immature B Cells, spleen
Species: Homo sapiens
Database: Human Reference Atlas ASCT+B tables
Located in: Inner Mantle Zone; Superficial Zone; Outer PALS
Organ: spleen
References: https://doi.org/10.1093/intimm/14.2.157; https://doi.org/10.1111/imm.12469; https://doi.org/10.1186/s13059-019-1906-x; https://doi.org/10.1038/s41421-020-0157-z

Gene markers (11):
- CXCR4+
- APLP2+
- IGHM+
- FCER2+
- IL4R+
- MS4A1+
- CD79a+
- IGHD+
- TCL1A+
- CD19+
- PLPP5+

Protein markers (10):
- CD106+
- CD271+
- CD32+
- CXCL13+
- Podoplanin+
- CD21+
- CD20+
- CD54+
- CD35+
- CD23+
